Organism: Homo sapiens
Source: Enrichr library Tissue Protein Expression from ProteomicsDB
Set type: proteins with high abundance in a cell line or tissue by mass spectrometry
Resource: https://www.proteomicsdb.org/

Genes (301):
GARIN1B ZNF576 APLNR GATA5 KRTAP4-4 SGCZ SLC10A4 MT1L ZSCAN12 GCNT2 FTH1P19 KRT79 LGI4 RBM46 WASF3 ZNF575 FBXO15 FAM220BP SLC22A14 TLE2 KRTAP4-3 TEX15 CXorf58 SERGEF NXF5
PPP3R2 KCNA10 KLF6 PCDH20 PTGDR CDH24 RELL2 SOCS3 LYPD3 BMP4 EDN1 ZBTB37 YY2 AVPI1 KRT85 DOK7 PRTG KRTAP24-1 S100A2 RNF26 METRNL IFNGR2 CNR1 SP6 C1orf53
CHRM3 SAP25 ZNF136 KRTAP9-3 ZNF816 RNF222 CBFA2T3 PLK3 OVOL1 KRT25 STX1B HDC PPARG NEU2 GASK1A TIGD5 FGF17 IL3 DPRX CAPNS2 WDR53 DDI2 HEPHL1 SCGB2A2 CDSN
ZNF449 GPR63 TMEM71 TBL1Y KRTAP13-1 MID2 UBE2V1 TRIM58 TMPRSS13 PCDHGB4 BNIPL PRSS42P SLC32A1 KNCN PCDHA2 LCTL RAG2 ZBED8L TGM1 PRKY CHAC1 SSTR2 C6orf163 ZNF710 BHLHE22
BMP2 TKTL2 KRT31 CMKLR2 SNCB DHFR2 KRT39 LNP1 PCDH11Y CDKN2D SCP2D1-AS1 CCDC34 RAD52 MINAR1 TOX3 SCN3A ISM1 ZP2 RNF133 LY96 TMEM106C GIN1 LGALS12 THAP1 FGF19
ADIPOR2 RGS5 PCDHB6 SLC38A12 THRSP KRT75 KCNH2 NR2E3 CRHR1 ATXN7 TMEM248 CD96 PABPC1L2A ESRRG CDK19 ZXDC KRT27 GRIP2 SCRG1 TUBA3E CPLX3 JDP2 PLEKHG7 PRR16 NR1I2
TFCP2L1 DSG4 ALLC TAS2R60 TP53I13 LRFN4 INSM2 MIR9-1HG LCORL DNASE1L2 PRSS12 MMP20 PKP1 DEPDC4 ACTRT1 BHLHE40 S100A3 PSMB11 TRIM29 KRTAP26-1 KRTAP1-5 GIP KCNK5 CWH43 TMPRSS11E
USP12 KRTAP3-1 CDIN1 NFE2L1 SLC9A5 CTC1 DMKN TCHH JAKMIP1 USPL1 CX3CR1 INKA2 FRK PLA2G2E ZNF497 ZNF211 ZNF260 HOXC10 TSPYL2 FABP9 CDKN3 QRFPR C3orf70 WFDC5 ZNF114
FAM78B DUS4L PRRG4 GJA4 LRFN5 SLC30A3 LMX1A TMEM233 UBE2QL1 SLC25A53 ZNF431 FXYD6P3 DUSP14 WFDC12 PAK5 KLK6 ODAD3 KRT15 DEFB125 CHIC2 ZSCAN20 ZFP82 SGPP2 SBK2 SLC7A14
ZCCHC18 ULBP3 ZNF780A TTLL8 GUSBP1 ALS2CL KLK10 ADAMTS19 OPCML CTAGE9 IL17F FAM133A GPR87 CSNK1G2-AS1 RBM38 LINC02907 DSC3 FGF11 RUBCNL TNF CST6 LRIT3 INO80E GNAT1 MYOCD
SGK1 ASCL2 BACE1 FANCF VSIG8 APCDD1L CMTM8 SLC47A2 MGA HEYL TIGIT TMEM183BP RBM12B-AS1 ZNF75D TMEM244 SHCBP1L FMO6P CCL7 GTF2IRD2 GADD45A SLC12A8 KRTAP10-5 SETD9 ZFYVE28 ACP4
S100G DOC2A AMZ1 SCEL RFPL2 NPPC BMP10 NRN1 GPR156 SNCAIP TENT5B TYW1B RNASEK CNFN ANKRD42 EZH1 CITED4 TMUB2 DSG3 ZNF12 DEF8 CIMIP1 NIPA2 ZNF878 ENPP7
ELFN2

Gene set: hair follicle
